AP001065.7
Homo sapiens, miEAA, NPInter mature

microRNAs (5):
hsa-miR-106a-3p, hsa-miR-149-3p, hsa-miR-3064-3p, hsa-miR-613, hsa-miR-6504-3p
